abolished protein localization to meiotic spindle during meiosis II
Schizosaccharomyces pombe, PomBase single-locus phenotype annotations

A cell phenotype in which the localization of a protein to the meiotic spindle is abolished during the second meiotic nuclear division.

Identifier: FYPO:0006456
Synonyms: abolished protein localisation to meiotic spindle during meiosis II; abolished protein localization to meiosis II spindle; abolished protein localization to meiotic spindle pole body during second meiotic nuclear division; abolished protein localization to spindle during meiosis II; protein localization to meiotic spindle abolished during meiosis II
Parent terms: is a abolished protein localization during meiotic cell cycle; is a abnormal protein localization to meiotic spindle

Genes whose perturbation gives this phenotype (2):
- bub1 (protein kinase Bub1): bub1-KD (amino_acid_mutation, Not assayed or wild type, microscopy) PMID:19965387
- sgo1 (shugoshin Sgo1): sgo1delta (deletion, microscopy) PMID:19965387
